Dnmt3a (DNA methyltransferase 3A)
Mus musculus, TransmiR v3, ChIP-seq

Level 1: binding at a predicted promoter (2):
- mmu-mir-6236
- mmu-mir-101c
